Transcription factor: HNF4G (hepatocyte nuclear factor 4 gamma)
Species: Homo sapiens
Database: ChEA3 tissue library, urinary
Content: genes co-expressed with the factor in samples of this tissue

Co-expressed genes (300):
TSPAN12, DPP4, TFEC, PRLR, UGT3A1, ACE2, ALDH1A1, CLCN5, A1CF, ABCC2, CUBN, FMO1, LGR4, SLC2A2, SLCO4C1, RP11-407N17.3, DOK6, HNF4A, ENPEP, RHOBTB1, SLC17A3, VIL1, BKGD, SLC10A2, PROS1,
C5, WDR72, HGD, GLYATL1, ACAA2, KBTBD11, USH1C, CCDC198, SLC13A1, CLDN2, CLRN3, GK, MPC2, TINAG, ADD3, ANXA4, ALDH3A2, ENTPD5, CLEC18A, BIVM, RIDA, PAH, RNLS, SLC17A1, SLC16A9,
KL, BHMT2, STRADB, CLEC18C, LRRC19, SLC3A1, BDH2, ALDH6A1, GUCY1B1, PLPPR1, ADH6, IFT88, DMGDH, MME, CDK14, SLC1A1, TRIM10, VNN1, CTSL3P, BHMT, PBLD, FLRT3, HNF1A, TRIM15, ANO3,
C18orf63, GATM, FGFR4, ABCC6, WDR91, MMUT, OPCML, ABAT, SLC16A4, GLYAT, HIBADH, SNX29, NDUFA5, DNALI1, HOGA1, SLC4A4, ACSS3, EPHX2, SLC5A9, QPRT, NR1H4, CLIC5, SMTNL2, GJB1, TRIM6,
SLC5A12, CYB5A, IQGAP2, ITM2B, IYD, NOX4, DDC, AFM, ZNF736P12Y, METTL9, TMIGD1, GLUD1, CYP27A1, TMBIM6, GPD1, AGXT2, CD164, ANK2, CLEC18B, SLC34A1, PANK1, HSDL2, NHERF4, MGAM, SLC23A1,
SLC7A7, SLC6A19, ARHGAP24, DAB2, AMACR, SLC36A2, NPR3, MAOB, HAO2, FZD4, LIN7A, XPNPEP2, TMT1B, RGN, NPNT, SLC5A8, ACOX2, ACSM3, ALDOB, FMO4, DERA, EHHADH, ZNF804B, MITF, KLHL1,
GIPC2, SELENOP, PGRMC1, CAT, AP000445.1, OIT3, RALYL, SUCLG2, TMEM52B, AUH, PECR, CLTRN, GBA3, CYP4V2, BBOX1, ARSB, LMBRD1, ABCC6P2, ERBB4, BBS1, CRB2, CRYL1, DDO, CHRNA4, TMEM174,
GINM1, HNF1B, ALDH8A1, UQCRC2, CDHR2, AK4P1, MRO, SLC7A9, ACADSB, ACSM2B, CARMIL1, SLC6A13, DNAJC22, MUC13, ACMSD, SLC22A24, ENPP6, ANGPTL3, MYO7B, ACADM, PDK2, DIO1, CFAP52, PKLR, SLC13A3,
TLN2, ELOVL7, TCN2, ALAD, NPY6RP, SLC22A2, SLC22A5, MTMR11, SHMT1, SLC39A5, RDH12, HECW1, GALM, RTKN, EFHC2, CMBL, CHDH, C5orf15, SLC7A8, AGMAT, USP51, SLC22A8, GSTA2, GPAT3, CRYM,
ARL1, SUCLA2, MTARC2, RBBP9, FAM149A, FAHD1, CTXN3, SLC28A1, HPN, SLC22A6, FUT6, MYOM3, G6PC1, SLC22A11, SLC47A1P1, ACAT1, TTC38, PLG, CACNA2D1, ANPEP, TMEM106A, RNF212B, MSRA, NIT2, EPB41L5,
KIF21A, APOM, CALML4, SDHD, SORCS1, VN1R51P, SGCB, SLC16A12, AQP1, FCAMR, SPATA13, SNX30, FRAS1, CLYBL, RP11-255M6.1, CLDN10, ARMC3, RP11-366M4.14, CTC-224D3.1, ACO2, CFAP43, GLS, AK4, ACSM2A, PHYH,
ZNF736P4Y, NUDT12, FOLH1B, PTPRO, PIPOX, PCK1, PALS1, DPEP1, HADHA, LHFPL3, ASS1, CFI, MICU1, SERPINF2, TPMT, SEMA4G, SLC5A11, DDAH1, TMEM150A, UPB1, ECHDC3, TRPM3, IMPA2, SLC47A1, NYX
